Organism: Gallus gallus
Source: Gene Ontology annotations
Aspect: biological process
Evidence codes: IBA biological aspect of ancestor; IEA electronic annotation; ISS sequence or structural similarity

Genes annotated directly (3):
- TOP2A (topoisomerase (DNA) II alpha): involved in, IEA; ISS
- TOP2B (topoisomerase (DNA) II beta): involved in, IEA; ISS
- ERCC3 (ERCC excision repair 3, TFIIH core complex helicase subunit): involved in, IEA

Genes annotated directly: involved in, IEA; IBA (4):
TOP1MT, TOP1, TOP3A, TOP3B

GO term: DNA topological change
The process in which a transformation is induced in the topological structure of a double-stranded DNA helix, resulting in a change in linking number.
Identifier: GO:0006265
Parent terms: is a DNA metabolic process; is a DNA conformation change
